# necroptotic process

Organism: Homo sapiens
Source: Harmonizome dataset GO Biological Process Annotations 2015
Set type: biological process

A programmed necrotic cell death process which begins when a cell receives a signal (e.g. a ligand binding to a death receptor or to a Toll-like receptor), and proceeds through a series of biochemical events (signaling pathways), characterized by activation of receptor-interacting serine/threonine-protein kinase 1 and/or 3 (RIPK1/3, also called RIP1/3), and which typically lead to common morphological features of necrotic cell death. The process ends when the cell has died. The process is divided into a signaling phase, and an execution phase, which is triggered by the former. (Gene Ontology, GO_0070266)

Genes (13):
BIRC2, BIRC3, CYLD, DNM1L, FASLG, MLKL, PGAM5, PPIF, PYGL, RIPK1, RIPK3, TP53, TRPM7

Link: http://amigo.geneontology.org/amigo/term/GO:0070266
